PMC7352479 F3
Homo sapiens, Enrichr library PFOCR Pathways 2023

Study: PMC7352479
Set type: genes read from a pathway figure of a published paper
Resource: https://pfocr.wikipathways.org/

Genes (12):
BAX, GAPDH-PS15, PTEN, G6PD, HIF1A, BAD, PFKL, LDHA, G6PDX, MAK, MDM2, GAPDH
